# PMC3102695__F5

Organism: Homo sapiens
Source: Harmonizome dataset PFOCR Pathway Figure Associations 2024
Set type: pathway
Association: protein-pathway associations extracted from figures in published literature
Measurement: association by literature curation

Ciliary Neurotrophic Factor Induces Genes Associated with Inflammation and Gliosis in the Retina: A Gene Profiling Study of Flow-Sorted, Müller Cells (Pathway Figure Optical Character Recognition, )

Genes (7):
LETMD1, KLF2, GFAP, ARHGEF11, CEBPA, STAT3, UBTF

Study: PMC3102695
Link: https://pfocr.wikipathways.org/figures/PMC3102695__F5.html
